GO term: IRE1-mediated unfolded protein response
Species: Candida tropicalis MYA-3404
Database: Gene Ontology annotations
Description: The series of molecular signals mediated by the endoplasmic reticulum stress sensor IRE1 (Inositol-requiring transmembrane kinase/endonuclease). Begins with activation of IRE1 in response to endoplasmic reticulum (ER) stress, and ends with regulation of a downstream cellular process, e.g. transcription. One target of activated IRE1 is the transcription factor HAC1 in yeast, or XBP1 in mammals; IRE1 cleaves an intron of a mRNA coding for HAC1/XBP1 to generate an activated HAC1/XBP1 transcription factor, which controls the up regulation of UPR-related genes. At least in mammals, IRE1 can also signal through additional intracellular pathways including JNK and NF-kappaB.
Identifier: GO:0036498
Synonyms: endoplasmic reticulum unfolded protein response; IRE1 signaling; IRE1 branch of UPR; UPR signaling by IRE1 stress sensor
Parent terms: is a endoplasmic reticulum unfolded protein response
Aspect: biological process
Evidence codes: IEA electronic annotation

Genes annotated directly (1):
- IRE1 (bifunctional endoribonuclease/protein kinase): acts upstream of or within, IEA
